Organism: Homo sapiens
Source: ChEA3 tissue library, breast
Content: genes co-expressed with the factor in samples of this tissue

Co-expressed genes (300):
CRTC1 CLASRP SFSWAP MAP2K7 CDK11A TBC1D17 SPPL2B BICRA EGFL8 FAM193B MPHOSPH8 RP11-274B21.3 CROCC ANKRD11 DYNC2I1 PIDD1 PRR14 PNKP ZBTB48 HOOK2 RP11-231C14.4 MICALL2 AP000347.4 MIB2 NSRP1
GOLGA6L5P PPP1R12C YJU2B CC2D1A EP400P1 MAPK8IP3 LRCH4 SRSF11 ERICH1 CDK11B CCDC159 TTLL3 PNISR NSRP1P1 APBA3 NPIPB3 DHX34 WASH2P SYMPK LCAT PLA2G4B NKTR UPF3A DMPK TUBGCP6
RBM25 TECPR1 DMAP1 HEXD WASH3P TNK2 ZNF414 XAB2 MICAL1 FBRSL1 DMWD TMEM259 ZNF653 FLYWCH1 PI4KAP1 RABL6 HDAC10 SDR39U1 SSBP4 SF3A2 TYK2 AKAP8L ANKS3 INTS11 MYO15B
KMT2B CCDC57 SAP25 TCF25 AKAP17A CEP131 ZNF276 RABEP2 RTEL1-TNFRSF6B MIER2 ECHDC2 HGS MGRN1 IRF3 MUM1 RP11-514P8.6 CAPN10 WASH6P BRD4 FHIP2B RP5-867C24.1 LRRC56 PI4KAP2 NPIPB5 RNPC3
MRI1 TCIRG1 DNM1 FAAP20 GGA1 ATG4B TNFRSF14 RRP7BP ABHD17A LY6G5B SCAPER TSC2 WDR13 ZRSR2 REX1BD ATAD3B ATP13A1 TAF1C WASH7P ACAP3 ZMAT1 LUC7L3 PTOV1 CEP164 GRAMD1A
C1orf159 CHTF18 RHOT2 PLEKHG2 MYL5 D2HGDH CDK10 UBALD1 CROCCP3 SNRNP70 DENND6B TRMT1 MTMR9LP CHD2 CHKB-CPT1B AGAP6 IDUA ANKRD13D SPACA6 GAK IRF7 ANKRD36B ARHGEF1 RAB11B KAT2A
SRRM1 DCAF15 SHFL GSDMD MYO1F STARD9 ANO8 CROCCP2 LIME1 KCTD13 RFX1 HDAC6 ZC3H13 RP11-34P13.15 CCDC66 PKD1P6 TMEM86B TEPSIN SMARCA4 CTD-2583A14.11 ZNF579 CCDC154 EML3 TRIM56 SNAPC4
FAAP100 PNPLA7 DDX51 SULT1A3 ZBTB17 PROSER3 DPP7 PELP1 JMJD7-PLA2G4B CSNK1G2 NPIPA1 CCDC191 TRMT2A ANKDD1A NOXA1 NEIL1 MZF1 MAN2C1 ADAMTS10 ASPSCR1 ALDH16A1 ABCA7 TNFRSF25 EHMT2 SGSM2
PA2G4P4 WDR90 RASA4B ZNF205 HDAC7 CXXC1 ZSCAN18 C19orf25 RP11-102M11.1 ZDHHC8 MED25 CLCN7 RING1 TMEM175 IL3RA APBB3 USP42 SHC2 GATD1 FBXL12 KMT5C PRR22 ZBTB7A UPF3AP3 ZFYVE28
PLEKHH3 CPT1B PABPN1 CHKB RP11-192H23.4 PHF1 SPSB3 NISCH ADCK5 ACIN1 TCHP ZNF865 HSF4 OGFR CCDC9 AGER SLC26A11 GLI4 LRRFIP1P1 SLC27A1 INPP5E VASH1 PCED1A TMEM80 CTC-479C5.12
DUS1L CLK3 LMF1 DAPK3 SBNO2 AKAP8 CAPN15 ADAMTSL2 CPSF1 CCS AHI1 CCDC24 GNPTG PRSS53 MIIP RBM6 PEAK1 ZMIZ2 ANKRD36 AGAP5 ANAPC2 NPIPB11 ARHGAP33 MAU2 AC023283.1
ARHGAP4 BOD1L1 CLCN2 E4F1 CSPP1 INAFM1 VARS2 TELO2 GIGYF1 RP4-583P15.15 MCRIP1 CFAP410 RHPN1 MAMDC4 LAIR1 DOCK6 MUTYH KIFC2 LZTS2 CCDC88B ARFGAP1 TRAPPC12 GCC2 SLX1A RFNG

Transcription factor: SAFB2 (scaffold attachment factor B2)
